Organism: Homo sapiens
Source: Harmonizome dataset GeneSigDB Published Gene Signatures
Set type: PubMedID
Association: gene-PubMedID associations by PubMedID of publication reporting gene signature
Measurement: association by data aggregation

Genes (19):
- ACAA1 (acetyl-CoA acyltransferase 1)
- ARHGEF17 (Rho guanine nucleotide exchange factor 17)
- BCL11A (BCL11 transcription factor A)
- CEP15 (centrosomal protein 15)
- CRIP2 (cysteine rich protein 2)
- GTF3A (general transcription factor IIIA)
- INPPL1 (inositol polyphosphate phosphatase like 1)
- KIFC3 (kinesin family member C3)
- LAPTM4B (lysosomal protein transmembrane 4 beta)
- LBR (lamin B receptor)
- MFNG (MFNG O-fucosylpeptide 3-beta-N-acetylglucosaminyltransferase)
- MFSD6 (major facilitator superfamily domain containing 6)
- MLF1 (myeloid leukemia factor 1)
- MYB (MYB proto-oncogene, transcription factor)
- NDST1 (N-deacetylase and N-sulfotransferase 1)
- PDLIM7 (PDZ and LIM domain 7)
- RAI14 (retinoic acid induced 14)
- TSPAN4 (tetraspanin 4)
- ZNF253 (zinc finger protein 253)

Set: 18199535-SuppTable4
Study: PMID:18199535
Link: http://genesigdb.org/genesigdb/signaturedetail.jsp?signatureId=18199535-SuppTable4
